# Seizure, Febrile, Complex

Organism: Homo sapiens
Source: Harmonizome dataset DisGeNET Gene-Disease Associations
Set type: disease
Association: gene-disease associations curated from genetic association studies
Measurement: genetic association by data aggregation from genome-wide association and other genetic association studies

Genes (19):
IMPA2 SCN2A SCN1B IL4 GABRG2 IL10 PCDH19 TNF GZMB IL1RN SCN1A CXCL8 IL1B GZMA COG4 IFNG STX1B IL6 ANO3

Link: https://www.disgenet.org/browser/0/1/0/C0751057
